Organism: Mus musculus
Source: CellMarker 2.0
Tissue: Heart muscle
Condition: normal

Marker genes (2):
- Pax6 (paired box 6): review (PMID 33170214)
- Slc1a3 (solute carrier family 1 (glial high affinity glutamate transporter), member 3): review (PMID 33170214)

Cell type: Neural precursor cell, Heart muscle
Papers: TENET: gene network reconstruction using transfer entropy reveals key regulatory factors from single cell transcriptomic data. Nucleic acids research 2020 (PMID 33170214)
